# actin nucleation (GO:0045010)

Organism: Drosophila melanogaster
Source: FlyEnrichr library GO Biological Process GeneRIF
Set type: genes linked to the term through PubMed papers that mention both

Genes (13):
- Abp1 (Actin binding protein 1)
- Apc (APC-like)
- Arp2 (Actin-related protein 2)
- Arp3 (Actin-related protein 3)
- CadN (Cadherin-N)
- capu (cappuccino)
- DAAM (Dishevelled Associated Activator of Morphogenesis)
- dia (diaphanous)
- ena (enabled)
- enok (enoki mushroom)
- mys (myospheroid)
- spir (spire)
- wash (washout)
